# EBF3 (EBF transcription factor 3)

Organism: Homo sapiens
Source: ChEA3 tissue library, prostate
Content: genes co-expressed with the factor in samples of this tissue

Co-expressed genes (300):
BTBD16 GLT1D1 CTD-2026G22.1 LGALS12 SLC39A12 TNNI2 PTPN5 SLN PSD PKD2L1 RP11-578F21.6 PPP1R36 SLC5A7 XPNPEP2 DEFB124 TSKS CIDEA RHOXF1 FABP4 SNCG CES5A TNNT3 CTD-2587H24.4 SEL1L2 RP11-244E17.1
HAND1 AC002985.3 BIRC7 VIP PPP1R14A RAB3IL1 PIWIL4 CEACAM21 CTD-2528L19.4 HAS1 EGFL6 NT5C3AP1 FOLR2 COX7A1 AOC4P IL13 FXYD6-FXYD2 RP5-874C20.8 CHURC1-FNTB RP3-369A17.6 ANGPTL5 HCST CRB2 KRT83 RIT2
PLAAT5 CES1P1 SNX31 MYOZ1 SLC8A3 CASR S100A6 ZIM2 DYNC1I1 INMT-MINDY4 RARRES2 SAXO4 GSTM1 TBX20 CD81 TH MROH2A SPINK4 WDR49 IGLV8-61 CCDC178 AURKC SPI1 SLC13A2 GNA14
TSNAXIP1 CSNK1A1P1 CHRDL2 ART5 SYN1 REM1 MAMSTR ZNF833P TOR1AIP1 PTGS1 HSPA12B WASHC3 CTC-260E6.2 ARPC4-TTLL3 BCO1 COLEC10 NR1H4 SLC6A12 ATP13A4 GFRA3 CH17-224D4.2 TNNT2 ZFYVE21 ODAD4 RNF130
LGI4 ZNF454 VASP IFFO1 GAP43 NAALADL1 NYAP1 LRRC23 TAS2R14 CTSF IL34 NSMCE4A EVPLL AQP11 TULP2 EGFL7 THPO SKAP1 KCNJ12 MYO18B TDRD3 HTRA1 GGTA1P SHD RSPO2
SLC15A3 BTBD8 TRPA1 LHPP HHEX KCNIP1 BIVM-ERCC5 SORCS1 TMEM132C SH3GL1P3 RASGEF1C TYROBP DPEP2 CLU GAL3ST1 PKIG BATF CPNE6 NPAS1 CPXM2 LRRC27 PSME1 ABI3 FKBP7 DHRS12
AC008074.1 ZNF143 DYRK4 CATSPER3 AC084219.2 P2RX6 WDR25 C10orf95 PLIN1 SEZ6L KNDC1 GRIN3B KAT5 NSMCE1 AC002310.11 EXOC3L4 HS3ST6 TMEM176B TBX4 LCN12 RASGRP2 SEPTIN4 TRIM34 ZFP2 RAP1A
DRC10 GPR34 GFRA2 CCDC69 PRPH C3AR1 RUNDC3B NCAPH2 CCDC198 GEM ZNF34 CD19 PMF1-BGLAP SYS1-DBNDD2 CNTN2 RTN2 STMN2 RP11-793H13.10 RBP1 SLC30A8 RIBC1 ARHGEF25 DNAAF11 ZNF25 TREM2
SLC26A10P ZHX1-C8orf76 LBHD1 ATOX1 FERMT3 TAC1 ADGRB3 MYL6 EIF1 HPD SLC2A8 ZNF846 KCNIP2 RBM34 ALKAL2 PTPRN HLA-DRB1 NCAM1 CYYR1 SAAL1 C1orf54 PDCD1 ADCY8 LOC102724594 WSCD2
HEPH MTUS2 PRIMPOL EBF1 LDB1 NRXN2 SMIM26 MFGE8 FHL1 DNM1P46 LY86 ALG1L1P IL11RA TRA2A PPP1R3F FXYD6 NCR1 BATF2 OCEL1 KLHDC1 CDH19 GLI1 RNF122 PKHD1L1 CRTAM
CPQ CSDE1 GALNT8 POU5F1P5 PDE2A PDK2 CCDC61 SLC35F1 NPR1 PARP16 STX4 CUTC ZMYND15 KIF25 MS4A14 AC108448.2 AMPH YPEL4 PTGER3 RP11-91P24.1 GKAP1 AC096949.1 SCG5 ASGR2 PPP3CB
MAP1LC3C LRRC18 ADAMTS8 DENND5A HCN2 RP11-343C2.11 HPGDS DNAAF19 TMEM255A TBX6 ZNF222 GALNT15 TSPAN32 GYG2 KCNK7 ALKBH3 SPAG7 COX7A2 NIPSNAP3B THAP12P4 TMEM219 PYROXD2 TRIM63 PRKN RP11-34E5.4
